Compound: SNC 162
Species: Homo sapiens
Database: Probes & Drugs

Targets (9):
- CYP1A2 (cytochrome P450 family 1 subfamily A member 2): biochemical pActivity 4.5
- CYP2C19 (cytochrome P450 family 2 subfamily C member 19): biochemical pActivity 7.2
- CYP2C9 (cytochrome P450 family 2 subfamily C member 9): biochemical pActivity 4.5
- CYP3A4 (cytochrome P450 family 3 subfamily A member 4): biochemical pActivity 5.6
- HPGD (15-hydroxyprostaglandin dehydrogenase): biochemical pActivity 4.8
- KDM4E (lysine demethylase 4E): biochemical pActivity 4.85
- OPRD1 (opioid receptor delta 1): biochemical pActivity 7.98
- OPRK1 (opioid receptor kappa 1): biochemical pActivity 5.52
- OPRM1 (opioid receptor mu 1): biochemical pActivity 5.07
